Macrophage, Peritoneal cavity
Mus musculus, CellMarker 2.0

Cell Ontology: CL:0000235
Papers: Plasmin-mediated fibrinolysis enables macrophage migration in a murine model of inflammation. Blood 2019 (PMID 31101623) | Network analysis of transcriptomic diversity amongst resident tissue macrophages and dendritic cells in the mouse mononuclear phagocyte system. PLoS biology 2020 (PMID 33031383)
Tissue: Peritoneal cavity
Condition: normal

Marker genes (11):
- Vsig4 (V-set and immunoglobulin domain containing 4): experiment (PMID 33031383)
- MHCII: experiment (PMID 33031383)
- Cd5l (CD5 antigen-like): experiment (PMID 33031383)
- Itgam (integrin alpha M): experiment (PMID 33031383)
- Clec4f (C-type lectin domain family 4, member f): experiment (PMID 33031383)
- Ly6c1 (lymphocyte antigen 6 family member C1): experiment (PMID 31101623)
- Alox15 (arachidonate 15-lipoxygenase): experiment (PMID 33031383)
- Adgre1 (adhesion G protein-coupled receptor E1): reported as F4/80; experiment (PMID 31101623)
- Cd86 (CD86 antigen): experiment (PMID 31101623)
- Arg1 (arginase, liver): experiment (PMID 33031383)
- Fcgr1 (Fc receptor, IgG, high affinity I): reported as CD64; experiment (PMID 33031383)
